potassium:chloride symporter activity
Homo sapiens, Harmonizome dataset GO Molecular Function Annotations 2023

Catalysis of the transfer of a solute or solutes from one side of a membrane to the other according to the reaction: K+(out) + Cl-(out) = K+(in) + Cl-(in). (Gene Ontology, GO_0015379)

Link: http://amigo.geneontology.org/amigo/term/GO:0015379
Set type: molecular function
Association: gene-molecular function associations from curated gene annotations
Measurement: association by literature curation

Genes (9):
SLC12A6, SLC12A7, SLC12A1, SLC12A2, SLC12A3, SLC12A4, SLC12A9, SLC12A5, SLC12A8
